Disease: osteogenesis imperfecta type 2
Species: Mus musculus
Database: Rat Genome Database disease ontology annotations
Description: An osteogenesis imperfecta that is characterized by bone fragility and perinatal lethality and has material basis in dominantly inherited mutations in the COL1A1 gene on chromosome 17q21.33 or the COL1A2 gene on chromosome 7q21.3.
Identifier: DOID:0110341
Synonyms: OI2; OIC; OI type 2; OI type II; osteogenesis imperfecta congenita; osteogenesis imperfecta congenita, perinatal lethal form
Parent terms: is a autosomal dominant disease; is a osteogenesis imperfecta
Child terms with annotated genes: osteogenesis imperfecta type 2C (1)
Evidence codes: IAGP association of genotype and phenotype; ISO sequence orthology

Genes annotated directly (3):
- Col1a2 (collagen, type I, alpha 2): ISO from CTD; ISO from OMIM; ISO from ClinVar PMID:10027910; 1 more
- Col1a1 (collagen, type I, alpha 1): IAGP from MouseDO; ISO from CTD; ISO from OMIM; 1 more
- Smpd3 (sphingomyelin phosphodiesterase 3, neutral): IAGP from MouseDO
